Organism: Dictyostelium discoideum
Source: Gene Ontology annotations
Aspect: molecular function
Evidence codes: IBA biological aspect of ancestor; IEA electronic annotation

Genes annotated directly (2):
- DDB_G0282341 (hypothetical protein): enables, IEA; IBA
- DDB_G0289147 (hypothetical protein): enables, IEA; IBA

GO term: delta(3)-delta(2)-enoyl-CoA isomerase activity
Catalysis of the reactions: a (3Z)-enoyl-CoA = a 4-saturated (2E)-enoyl-CoA or a (3E)-enoyl-CoA = a 4-saturated (2E)-enoyl-CoA.
Identifier: GO:0004165
Synonyms: delta3-cis-delta2-trans-enoyl-CoA isomerase; delta3-delta2 enoyl-CoA isomerase activity
Parent terms: is a intramolecular oxidoreductase activity, transposing C=C bonds
